Organism: Homo sapiens
Source: Harmonizome dataset InterPro Predicted Protein Domain Annotations
Set type: protein domain
Association: protein-protein domain associations by sequence similarity to domain signatures
Measurement: association by computational motif search

Genes (11):
GCC1, GCC2, GOLGA1, GOLGA4, RGPD1, RGPD2, RGPD3, RGPD4, RGPD6, RGPD8, TRIP11

Gene list: GRIP
Link: https://www.ebi.ac.uk/interpro/entry/IPR000237
